Organism: Homo sapiens
Source: Enrichr library Elsevier Pathway Collection
Set type: genes taking part in a curated pathway
Resource: http://www.transgene.ru/disease-pathways/

Genes (30):
BCL10, CARD11, CXCL8, IL1A, IL1B, IL1R1, IL1RAP, IL33, IL33R, IL36A, IL36B, IL36G, IL36R, IL36RN, IL6, IRAK1, IRAK4, MALT1, MAP2K3, MAP2K6, MAP3K1, MAP3K5, MAP3K7, MAPK14, MYD88,
NFKBIA, RAC1, TIRAP, TNF, TRAF6

Gene list: IL36 Receptor Antagonist (IL1F5) Deficiency (DITRA)
